Gene list: replication fork (GO:0005657)
Species: Drosophila melanogaster
Database: FlyEnrichr library GO Cellular Component 2018
Set type: genes annotated to a Gene Ontology cellular component

Genes (10):
Blm, CG14803, Ctf4, dup, Marcal1, Pif1, PolH, Rev1, spn-A, spn-B
